# U-Shaped upper lip vermilion

Organism: Homo sapiens
Source: Human Phenotype Ontology gene annotations

Gentle upward curve of the upper lip vermilion such that the center is placed well superior to the commissures.

Genes with this phenotype in their diseases (9):
- DPM1 (dolichyl-phosphate mannosyltransferase subunit 1, catalytic): DPM1-CDG (ORPHA:79322, occasional)
- ZSWIM6 (zinc finger SWIM-type containing 6): acromelic frontonasal dysostosis (OMIM:603671, 2/4)
- CDK19 (cyclin dependent kinase 19): developmental and epileptic encephalopathy, 87 (OMIM:618916, 1/3)
- ATRX (ATRX chromatin remodeler): intellectual disability-hypotonic facies syndrome, X-linked, 1 (OMIM:309580); alpha-thalassemia/impaired intellectual development syndrome, X-linked (OMIM:301040); X-linked alpha-thalassemia-intellectual disability syndrome (ORPHA:847, frequent)
- MAPK1 (mitogen-activated protein kinase 1): Noonan syndrome 13 (OMIM:619087, 1/7)
- EHMT1 (euchromatic histone lysine methyltransferase 1): Kleefstra syndrome 1 (OMIM:610253, frequent)
- TAF4 (TATA-box binding protein associated factor 4): intellectual developmental disorder, autosomal dominant 73 (OMIM:620450, 1/1)
- RNU4-2 (RNA, U4 small nuclear 2): neurodevelopmental disorder with hypotonia, brain anomalies, distinctive facies, and absent language (OMIM:620851, 1/49)
- ZC4H2 (zinc finger C4H2-type containing): Wieacker-Wolff syndrome, female-restricted (OMIM:301041); Wieacker-Wolff syndrome (OMIM:314580)

Identifier: HP:0010806
Synonyms: Carp-like mouth; Carp-shaped mouth; Fish mouth; Large, carp-shaped mouth; Wide, carp-shaped mouth
Parent terms: is a Abnormality of upper lip vermillion
